Gene list: Ankylosis
Species: Homo sapiens
Database: Harmonizome dataset DisGeNET Gene-Phenotype Associations
Description: Ankylosis is a arthropathy where there is a stiffness of a joint, the result of injury or disease. The rigidity may be complete or partial and may be due to inflammation of the tendinous or muscular structures outside the joint or of the tissues of the joint itself. (Human Disease Ontology, DOID_227)
Link: https://www.disgenet.org/browser/0/1/0/C0003090
Set type: phenotype
Association: gene-phenotype associations curated from genetic association studies
Measurement: genetic association by data aggregation from genome-wide association and other genetic association studies

Genes (15):
- ADGRG6 (adhesion G protein-coupled receptor G6)
- ENPP1 (ectonucleotide pyrophosphatase/phosphodiesterase 1)
- FGFR2 (fibroblast growth factor receptor 2)
- GNAI3 (G protein subunit alpha i3)
- GNAS (GNAS complex locus)
- LMNA (lamin A/C)
- MBTPS2 (membrane bound transcription factor peptidase, site 2)
- NOG (noggin)
- NONO (non-POU domain containing octamer binding)
- PERP (p53 apoptosis effector related to PMP22)
- PLCB4 (phospholipase C beta 4)
- PQBP1 (polyglutamine binding protein 1)
- TNFRSF11B (TNF receptor superfamily member 11b)
- TRPV3 (transient receptor potential cation channel subfamily V member 3)
- ZMPSTE24 (zinc metallopeptidase STE24)
